Organism: Homo sapiens
Source: Rat Genome Database Pathway Ontology annotations
Evidence codes: IDA direct assay; IEA electronic annotation; ISO sequence orthology; TAS traceable author statement

Genes annotated directly (11):
- ALAD (aminolevulinate dehydratase): TAS PMID:16839620; TAS PMID:26785297; IEA
- ALAS1 (5'-aminolevulinate synthase 1): TAS PMID:16839620; TAS PMID:26785297; IEA; 1 more
- ALAS2 (5'-aminolevulinate synthase 2): TAS PMID:16839620; TAS PMID:26785297; IEA
- CPOX (coproporphyrinogen oxidase): TAS PMID:16839620; TAS PMID:26785297; IEA
- FECH (ferrochelatase): TAS PMID:16839620; TAS PMID:26785297; IEA
- HMBS (hydroxymethylbilane synthase): TAS PMID:16839620; TAS PMID:26785297; IEA; 4 more
- PPOX (protoporphyrinogen oxidase): TAS PMID:16839620; TAS PMID:26785297; IEA; 1 more
- SLC25A38 (solute carrier family 25 member 38): IDA PMID:27476175; TAS PMID:26785297
- TSPO (translocator protein): TAS PMID:26785297
- UROD (uroporphyrinogen decarboxylase): TAS PMID:16839620; TAS PMID:26785297; IEA; 1 more
- UROS (uroporphyrinogen III synthase): TAS PMID:16839620; TAS PMID:26785297; IEA; 1 more

Pathway: heme biosynthetic pathway
Those metabolic reactions involved in the biosynthesis of heme - an iron-containing compound where the iron is complexed within a porphyrin heterocyclic ring. There are several kinds of heme depending on the composition of their side chain. Heme serves as a prosthetic group for several classes of proteins that include hemoglobin and myoglobin, cytochromes, peroxidases, catalases and others.
Identifier: PW:0000218
Parent terms: is a heme metabolic pathway; is a iron utilization pathway
